# ATF3 (activating transcription factor 3) (part 4 of 6)

Organism: Homo sapiens
Source: UniBind robust binding sites
Method: ChIP-seq peaks with a well-placed motif match, within 1000 bases of a transcription start site; from most of the collection's experiments

Genes with a site, most supported first, continued:
PPM1F, ENSG00000224086, ENSG00000224465, AC245060.5, IGLV1-47, IGLV3-22, RSPH14, ENSG00000215478, LOC124900476, KIAA1671, LRP5L, LINC01638, ENSG00000289489, PITPNB, TTC28-AS1, ENSG00000277460, RN7SL757P, Z93930.3, KREMEN1, RHBDD3, EWSR1, NEFH, AC000035.1, NF2, ENSG00000289888,
TBC1D10A, ENSG00000249590, RNU6-564P, AC004832.4, AC004832.5, ENSG00000214161, SEC14L4, SELENOM, INPP5J, RNU6-1128P, ENSG00000285404, FBXO7, MIR3909, MIR6069, Z82217.1, EIF3D, CYTH4, AL031587.4, SUN2, ADSL, JTBP1, CENPM, SEPTIN3, ENSG00000182057, CYB5R3,
TTLL1-AS1, EFCAB6, EFCAB6-DT, PARVB, AL031595.2, RTL6, NUP50, NUP50-DT, KIAA0930, SMC1B, RIBC2, ENSG00000232897, LOC124905143, AL034546.1, CHKB, EDEM1, AC026202.2, AC026202.3, AC037193.1, THUMPD3, AC026191.1, CIDEC, CIDECP1, TSEN2, ENSG00000223398,
ENSG00000287059, XPC, LSM3, BTD, AC090953.2, ZNF385D-AS2, RPL15, NGLY1, SLC4A7, CMC1, ENSG00000283563, LINC01985, ENSG00000223899, MLH1, EPM2AIP1, ENSG00000224080, LRRFIP2, GOLGA4, SCN10A, RN7SL411P, RPL14, ENSG00000289169, ENSG00000252409, ULK4, ZBTB47,
AC006058.3, ENSG00000232455, ENSG00000226933, RTP3, DHX30, PLXNB1, ENSG00000164053, AC134772.1, IP6K2, DALRD3, NDUFAF3, ENSG00000283189, BSN, BSN-DT, RBM6, GNAI2, SEMA3B, MIR6872, RNA5SP131, ENSG00000273356, DCAF1, IQCF1, ABHD14A-ACY1, ABHD14A, ENSG00000285685,
ITIH4, ENSG00000279144, AC097015.1, FLNB, ENSG00000283511, AC098479.1, ACOX2, CFAP20DC, ENSG00000243295, RPL10AP6, TMF1, SAMMSON, FOXP1, UBE2Q2P9, LINC00870, AC134508.2, MTCO3P47, FAM86DP, LINC02018, MIR3923, LOC102723364, AC109129.1, CLDND1, CLDND1-AS1, CPOX,
TMEM30CP, TOMM70, LNP1, AC020651.2, RDUR, ALCAM, MYH15, DIMT1P1, ZBED2, ENSG00000240766, ABHD10, NAA50, AC092468.1, ARHGAP31-AS1, HGD, HACD2, ENSG00000239523, HEG1, ENSG00000229048, ALDH1L1, ALDH1L1-AS2, ABTB1, GATA2, ENSG00000244300, PIK3R4,
UBA5, TF, LOC102724019, NCK1, NCK1-DT, NME9, MRPS22, ENSG00000249540, TPT1P3, ENSG00000242390, PLS1, HLMR1, SLC9A9, HLTF, HLTF-AS1, CP, AC093001.2, EEF1A1P45, WWTR1, AC117386.2, SELENOT, GPR171, GPR87, P2RY13, AADAC,
LOC102724289, ENSG00000290079, ENSG00000242151, LOC105374171, ENSG00000239443, AC084036.1, LINC02029, AC092944.3, PTX3, IFT80, SMC4, MIR16-2, MIR15B, ARL14, PRKCI, RNU6-348P, MTCO1P58, ENSG00000287899, NLGN1-AS1, NAALADL2, LINC00501, KCNMB3, ZNF639, GNB4, RPL29P34,
ENSG00000241946, B3GNT5, ABCF3, CAMK2N2, PSMD2, AC107294.3, LIPH, AHSG, FETUB, HRG, KNG1, ENSG00000226652, AC092941.2, ENSG00000224563, TPRG1, ENSG00000234076, ENSG00000223117, UTS2B, LOC124906319, OPA1, EEF1A1P23, LINC02028, LOC102724877, ENSG00000225742, LINC02037,
CPN2, LRRC15, PPP1R2, KIF3AP1, AC128709.1, MIR922, NEUID, SLC75A1, ENSG00000249673, NOP14, GRK4, HTT, EVC2, SLC2A9, AC007370.1, BOD1L1, MIR5091, CC2D2A, ADGRA3, SOD3, SEPSECS, ENSG00000281501, AC110790.1, ARAP2-AS1, AL136537.1,
RPL21P45, LINC01258, TLR6, KLB, UGDH, UGDH-AS1, AC108471.3, RHOH, CHRNA9, ENSG00000289761, LIMCH1, CORIN-AS1, RNU6-838P, OCIAD2, SCFD2, SRP72, ENSG00000289393, LOC101927237, LOC101930041, UGT2A3P7, UGT2A2, SULT1B1, SULT1E1, GC, LINC02499,
EREG, AC110760.1, ODAPH, CXCL9, AC034139.1, ENSG00000289379, LOC101928893, ANTXR2, PRKG2, THAP9, THAP9-AS1, NKX6-1, ARHGAP24, LOC100419572, HSD17B11, RPL31P24, HERC5, TIGD2, GPRIN3, ENSG00000227118, METAP1, ADH4, C4orf54, ENSG00000248740, TET2,
GSTCD, INTS12, DKK2, PAPSS1, CYP2U1, HADH, OSTC, CFI, ENSG00000285330, EGF, ENSG00000251312, TIFA, SEC24D, LINC01091, ANKRD50, SLC25A31, AC093591.2, AC093916.1, PCDH18, ELF2, ENSG00000145391, AC112236.2, MGST2, IL15, AC097658.3,
GYPE, GYPB, GYPA, ENSG00000240992, SMAD1-AS2, C4orf51, SLC10A7, ENSG00000288998, RNU6-1196P, ENSG00000250771, FGB, FGA, RXFP1, PSME2P3, ENSG00000249367, ENSG00000289249, WDR17, LOC112268472, CENPU, AC107050.1, RN7SKP73, LINC02236, ENSG00000271980, MARCHF6-DT, AC092336.1,
DAP, DAP-DT, OTULIN, OTULIN-DT, MYO10, LOC646012, LINC02218, RPL36AP21, TMEM183AP2, LINC02160, UGT3A1, SKP2, LMBRD2, SLC1A3-AS1, NIPBL, NIPBL-DT, EGFLAM-AS5, AC010425.1, ENSG00000250629, C9, PRKAA1, ENSG00000288911, RPL37, SELENOP, ENSG00000177738,
ZBTB35, TUBAP14, C5orf34, AC114956.1, ASS1P9, HSPB3, ESM1, MTREX, DHX29, ENSG00000249410, ACTBL2, LOC101928505, ELOVL7, SMIM15, ENSG00000251279, ENSG00000251682, ENSG00000248846, ENSG00000229666, TILRLS, TMEM171, LOC340090, LINC01333, HMGCR, AC008897.2, RNA5SP186,
S100Z, HMGB1P35, SCAMP1-AS1, ENSG00000251675, RNU6-211P, FAM151B, FAM151B-DT, ATG10, ENSG00000248192, RPS23, MIR4280, ENSG00000250156, ENSG00000249514, ARB2A, ARB2A-DT, AC008840.1, AC008592.2, ENSG00000249746, RIOK2, AC008883.3, PDZPH1P, FBXL17, ENSG00000286503, KCNN2, AK3P4,
ENSG00000248295, DTWD2, MARCHF3, C5orf15, CAMLG, PITX1-AS1, LECT2, VTRNA2-1, Vault-3, ENSG00000246323, RNU6-1148P, LRRTM2, SLC23A1, PURA, LOC124900193, ENSG00000283155, CD14, HARS2, HARS1, ZMAT2, VTRNA1-3, PCDHA5, PCDHB15, DIAPH1-AS1, ENSG00000254099,
NR3C1, RBM27, RBM27-POU4F3, TCERG1, DPYSL3, C5orf46, ADRB2, SH3TC2, MIR584, SH3TC2-DT, ENSG00000241907, G3BP1, LINC01470, MFAP3, FAM114A2, CNOT8, CYFIP2, ADAM19, LINC01932, FBLL1, ENSG00000289702, ENSG00000288615, STK10, LINC01944, ENSG00000280318,
ENSG00000290019, AC008429.3, BOD1, AC091393.2, RN7SL684P, FGFR4, PRR7, ENSG00000246334, PDLIM7, DDX41, N4BP3, GMCL2, MGAT4B, ENSG00000250222, RACK1, ENSG00000233937, AL033381.2, SERPINB6, NQO2, NQO2-AS1, ENSG00000271361, ENSG00000288612, LINC02525, LYRM4-AS1, FARS2-AS1,
ENSG00000203498, ENSG00000230570, GCNT2, ERVFRD-1, ENSG00000290062, LOC101928253, EDN1, NOL7, ENSG00000261071, JARID2, JARID2-AS1, STMND1, ENSG00000219314, ENSG00000289981, ENSG00000289368, GPLD1, SLC17A3, H2AC4, H1-4, H2BC6, ENSG00000283064, H2BC8, H2AC8, H4C6, H3C9P,
HMGN4, LINC00240, ENSG00000287966, H2BC12, AL021918.3, LINC00533, TMEM183AP1, ENSG00000270896, TRIM15, HLA-E, PSORS1C1, GPANK1, C2-AS1, FKBPL, MIR219A1, HCG25, ENSG00000289975, PHF1, UQCC2, IP6K3, ENSG00000288879, TCP11, ENSG00000216412, PIM1, ENSG00000204110,
MIR4462, BTBD9, TREM1, TFEB, CCND3, BICRAL, RPL7L1, PTK7, TTBK1, ENSG00000220614, POLR1C, MRPS18A, SCIRT, ENSG00000231881, AL109615.4, AARS2, ADGRF4, LOC100505985, LOC128092246, KLHL31, ENSG00000289911, RPL9P18, ENSG00000237643, RNU6-411P, MIR4282,
KHDC1L, KHDC1, RPS6P8, SLC17A5, SENP6, LCA5, AL391840.3, SH3BGRL2, ELOVL4, LOC124901351, TTK, LAP3P1, LINC02535, SYNCRIP, ENSG00000216324, RN7SL183P, KLHL32, ENSG00000289020, RNU6-117P, LINC02532, Z95118.2, SESN1, CEP57L1, ENSG00000217041, AMD1,
FYN-DT, RFPL4B, LINC02518, HDAC2, ENSG00000228624, FRK, CEP85L, MAN1A1, AL078600.1, PKIB, LOC124901391, HDDC2, TRMT11, RNA5SP217, KIAA0408, AL034349.1, TMEM200A, TAAR4P, VNN1, VNN3P, RPS12, SLC2A12, SGK1, LINC03002, AL121970.1,
HBS1L, LOC124901405, MTFR2, MAP7-AS1, MAP3K5-AS1, ENSG00000220412, PERP, ENSG00000218499, NHSL1, LOC124900217, LOC102723690, ENSG00000270983, ENSG00000229036, ENSG00000257065, ZC2HC1B, ENSG00000276680, EPM2A, AL023806.1, RNA5SP222, AL031056.1, LRP11, ULBP2, RAET1M, IYD, ENSG00000218996,
SYNE1-AS1, ENSG00000226193, FBXO5, AL080276.2, CNKSR3, LOC101928868, LOC100421330, AL031773.1, AL355297.2, MIR4466, SNX9, ENSG00000213076, AL078604.4, SLC22A3, ENSG00000287656, LOC112267969, AL139393.2, AGPAT4, LOC124901499, AL137005.1, Z97205.2, Z97205.1, ENSG00000112541, LINC00602, MPC1,
ENSG00000261420, ENSG00000280057, RAMACL, RPS6KA2, LINC01558, ENSG00000226445, THBS2, ERMARD, DYNLT2, AL596442.2, GPR146, PSMG3, PSMG3-AS1, MIR4648, TTYH3, LINC02983, ENSG00000273084, MIR589, FBXL18, PMS2, FAM220A, SMIM10L3, ZNF316, C1GALT1, UMAD1,
ENSG00000283549, AC007128.2, ENSG00000236414, COXFA4, AC007029.1, SCIN, AC073333.1, LOC105375170, MACC1-OT1, MACC1-AS1, RAPGEF5, IL6, TOMM7, ENSG00000286703, MALSU1, TRA2A, CCDC126, ENSG00000234999, CBX3, HNRNPA2B1, HOXA1, HOTAIRM1, ENSG00000276528, ENSG00000253552, HOXA4,
FKBP14, AC007285.2, ZNRF2, AC005154.3, ENSG00000281039, ENSG00000290103, ENSG00000228015, AC008080.3, HERPUD2, HERPUD2-AS1, AC007349.1, VPS41, YAE1-DT, YAE1, ENSG00000226220, SUGCT-AS1, LINC01449, INHBA, RNU6-575P, POLR2J4, ENSG00000273432, ENSG00000290872, GCK, DDX56, CCM2,
ENSG00000290107, LOC730338, ABCA13, EGFR, NIPSNAP2, SUMF2, CCT6P1, CCT6A2P, ENSG00000179342, RABGEF1P1, LOC100996437, TMEM248, MIR4650-1, MIR4650-2, GTF2IP4, BUD23, DNAJC30, EIF4H, RFC2, CCL26, YWHAG, CCDC146-AS1, ENSG00000281008, DMTF1, DMTF1-AS1,
ENSG00000228928, MTERF1, LOC112267986, CYP51A1, CYP51A1-AS1, GATAD1, CALCR, ENSG00000278388, RNU7-188P, SNRPCP9, CCZ1P1, TMEM130, ATP5MF, ATP5MF-PTCD1, ZNF394, ZBED8L, CYP3A137P, CYP3A43, ZSCAN21, SRRT, SERPINE1, MIR4653, FIS1, RNU6-1104P, EFCAB10-AS1,
LOC105375440, LOC105375448, IMMP2L, LSMEM1, HRAT17, FOXP2, ST7-OT4, ST7-AS1, ENSG00000273596, ENSG00000288635, ENSG00000273571, ENSG00000275054, RNA5SP240, RNU6-517P, AASS, ENSG00000234418, ASB15-AS1, SPAM1, ENSG00000292309, GARIN1B, ENSG00000286722, LOC105375501, KLHDC10, SSMEM1, CPA4,
CPA5, AC008264.2, RPS15AP23, SLC35B4, AC091736.1, ENSG00000289600, CREB3L2-AS1, AKR1D1, MKRN1, DENND2A, ENSG00000239944, TRBV24-1, ENSG00000288882, ZYX, FAM131B-AS2, TAS2R62P, CUL1, AC005229.4, EZH2, ZNF398, ZNF862, ATP6V0E2, ATP6V0E2-AS1, ACTR3C, NOS3,
LOC128092247, CHPF2, ENSG00000214106, ENSG00000278998, LOC105375587, CNPY1, LOC389602, ENSG00000229365, DNAJB6, MIR7160, AC245164.2, LOC105377797, PRAG1, AC087269.3, ENSG00000254091, ENSG00000253887, TNKS, LOC101929269, AF131216.5, GATA4, DEFB135, ENSG00000253257, SLC7A2, AP006248.6, PCM1,
PSD3-AS1, PSD3, POLR3D, MIR320A, AC105046.2, KCTD9, CDCA2, MIR6843, INTS9, HMBOX1, LINC02209, LEPROTL1, ENSG00000289334, RNU5A-3P, GSR, NRG1, AC091182.2, AC124067.2, AC137579.2, PLPBP, TACC1, ENSG00000254067, IDO1, ENSG00000289853, ENSG00000289514,
RPL17P30, PLAT, IKBKB, IKBKB-DT, CHRNA6, FNTA, ASNSP1, UBE2V2, ENSG00000253843, CLXN, ENSG00000286878, PPDPFL, AC090539.1, RB1CC1, RNU6ATAC32P, ENSG00000253821, CYP7A1, ASPH, MIR4470, XRCC6P4, ENSG00000215096, ENSG00000245910, TRAM1, LACTB2-AS1, AC009446.1,
STAU2-AS1, ELOC, AC062004.1, TPD52, RNU7-174P, LOC105375924, ENSG00000253677, ENSG00000280193, ENSG00000254380, RPS4XP10, RAD54B, ENSG00000229625, ENSG00000253666, AP000424.2, ENSG00000202360, AP003469.3, AP001330.1, AC025370.2, OXR1, RNU7-84P, TRPS1, MED30, ENPP2, MTBP, MRPL13,
SNTB1, MIR548AA1, MIR548D1, NDUFB9, TATDN1, ENSG00000253111, MYC, CASC11, LOC124902027, TMEM71, ENSG00000225259, LOC124900268, AC083843.2, ENSG00000289405, LOC101927845, LINC02055, DENND3-AS1, ENSG00000289477, SLURP2, PUF60, ENSG00000287222, AC234917.1, GPAA1, MROH1, RN7SL395P,
RPL8, MIR6850, ZNF7, AL158832.2, DOCK8-AS1, RNU6-1327P, AL137071.1, ENSG00000228322, RCL1, ENSG00000232946, ACTG1P14, AL513412.1, AL162386.2, AL137017.1, FREM1, AL512643.2, TTC39B, PSIP1, CCDC171, HAUS6, DENND4C, KLHL9, TUBB8P1, CAAP1, DNAJA1,
CHMP5, BAG1, RNU4ATAC11P, IL11RA, LOC730098, AL162231.2, ENSG00000261215, AL355377.4, PIGO, PIGO-AS1, GNE, RNU4-53P, ENSG00000215283, ENSG00000288571, AL512604.3, EBLN3P, POLR1E, AL513165.1, FBXO10, MYO5BP3, LOC105379444, AL162412.1, SMC5, ENSG00000268364, TRPM3,
ABHD17B, C9orf85, CARNMT1, GCNT1, GNA14-AS1, QNG1, SLC28A3-AS1, AL161447.2, LINC02872, CTSL, ENSG00000237747, ENSG00000275017, BX470209.2, LOC101927847, ENSG00000229694, AL158071.4, SPTLC1, ENSG00000290644, IPPK, AL807757.2, ERCC6L2-AS1, ERCC6L2, ZNF782, NANS, CORO2A,
MIR6854, SEC61B, ALG2, ENSG00000234502, TMEM38B, LOC100288416, TXN, RNU6-1039P, DNAJC25, DNAJC25-GNG10, FAM225A, FKBP15, SLC31A1, HDHD3, PDCD2P1, AL138895.1, DELEC1, ENSG00000226604, TLR4, ENSG00000285082, LOC613206, PSMB7, MIR181A2HG, ENSG00000232630, PPP6C,
RABEPK, GAPVD1, RN7SL30P, FPGS, DNM1, GOLGA2, SWI5, CERCAM, ZER1, PHYHD1, TOR1B, FIBCD1, SETX, TTF1, GTF3C4, DDX31, TSC1, MIR548AW, CACFD1, SARDH, BRD3OS, PAEPP1, ENSG00000290889, TMEM250, GPSM1,
DKFZP434A062, ENTPD2, GRIN1, TOR4A, ARRDC1, ENSG00000283411, MT-ND1, MT-TL1, MT-TV, MT-RNR2, MT-ND2, MT-TI, MT-TQ, MT-TM, MT-ND3, MT-ND4, MT-CO3, MT-TG, MT-TR, MT-ND4L, SHROOM2, ACE2, CDKL5, PPEF1, PDHA1,
SH3KBP1, EIF1AX, PHEX, CXorf58, APOO, POLA1, ENSG00000214111, TSPAN7, ENSG00000238123, LINC03099, ATP6AP2, MED14, ENSG00000234636, AC092268.2, NDUFB11, RBM10, LOC100420084, PRAF2, ENSG00000289245, PRICKLE3, GNL3L, SPIN3, ZXDB, STARD8, PJA1,
GJB1, TAF1, UPRT, MAGT1, ZNF711, SATL1, CHM, ARMCX1, ARMCX2, BEX1, BEX4, TSC22D3, COL4A5, COL4A6, ACSL4, ENSG00000288595, PLS3, UBE2A, NKAP, ENSG00000282933, XPNPEP2, ELF4, FIRRE, STK26, RPL21P133,
SMIM10, ENSG00000284994, ENSG00000231513, FHL1, HTATSF1, RNU6-320P, ARHGEF6, ENSG00000291054, F9, LINC00632, MAMLD1, PRRG3, TREX2, HAUS7, ENSG00000232725, IDH3G, SSR4, DNASE1L1, FAM50A, SLC10A3, FAM3A, MPP1, CMC4, TXLNGY, BCORP1,
AL645608.2, SAMD11, PLEKHN1, AGRN, RNF223, C1orf159, AL162741.1, UBE2J2, ACAP3, PUSL1, INTS11, CPTP, DVL1, MXRA8, CCNL2, MRPL20-AS1, LINC01770, VWA1, NADK, AL592464.2, PRDM16-DT, ENSG00000287828, LRRC47, C1orf174, LINC01134,
Z98259.2, NOL9, TAS1R1, THAP3, RNU1-8P, AL358876.2, SLC45A1, MIR34A, SPSB1, TMEM201, ENSG00000271264, PGD, CENPS, CENPS-CORT, AL139424.1, PEX14, ENSG00000253086, ENSG00000238173, ENSG00000238199, RNU5E-1, AL021155.5, KIAA2013, TNFRSF8, VPS13D, MIR6730,
LINC01784, PDPN, PRDM2, AL357873.1, KAZN, AL451042.1, FBXO42, RNU1-1, AL137802.2, ENSG00000285853, NBPF1, ENSG00000236698, ENSG00000290851, LINC03126, RNU1-5P, RNU1-2, MFAP2, SDHB, PADI2, ARHGEF10L, MIR4695, SLC66A1, AKR7A2, CAPZB, ENSG00000226396,
RNF186, PLA2G2A, KIF17, RNU7-200P, NBPF3, ENSG00000283234, KDM1A, TEX46, ZNF436, ZNF436-AS1, ID3, PITHD1, ELOA-AS1, PNRC2, SRSF10, IL22RA1, GRHL3, LINC02800, RUNX3, RSRP1, AL031432.3, ENSG00000252190, LOC124900433, SH3BGRL3, LIN28A,
ARID1A, ENSG00000290006, PIGV, ENSG00000289554, ENSG00000172746, TRNP1, TENT5B, TMEM222, LOC105376892, RPA2, ENSG00000228589, PTAFR, MED18, SNHG3, SNORA73A, ENSG00000231468, TRNAU1AP, SNHG12, SNORA16A, YTHDF2, ENSG00000289291, OPRD1, RPL27P4, TMEM200B, SRSF4,
PTPRU, SDC3, ENSG00000237329, ENSG00000215900, EEF1A1P46, RNU6-40P, ENSG00000284543, AL354919.1, PTP4A2, LOC128031832, TMEM39B, AL445248.1, KPNA6, AL109945.1, NHSL3, TMEM54, TRIM62, ZSCAN20, RNA5SP42, GJB3, TMEM35B, ENSG00000284773, RPL12P45, SFPQ, ZMYM4,
NCDN, KIAA0319L, AGO1, MNMIP1, ENSG00000230955, MACF1, PPIEL, HEYL, ENSG00000290111, ZNF684, MIR30E, SCMH1, AC093151.8, FOXO6-AS1, ENSG00000287587, C1orf50-AS1, SLC2A1, SLC2A1-DT, HYI, HYI-AS1, ST3GAL3, ENSG00000236200, IPO13, ENSG00000288573, DMAP1,
RNU6-369P, MIR5584, RNU5F-1, SNORD38A, EIF2B3, TSPAN1, POMGNT1, RAD54L, LRRC41, UQCRH, TMEM275, CYP4A11, TAL1, STIL, ENSG00000226133, ENSG00000290466, LINC01562, RAB3B, AL445685.1, ENSG00000285839, ENSG00000228407, ENSG00000233664, ZYG11B, ZYG11A, ENSG00000237279,
CPT2, CZIB, CZIB-DT, GLIS1, LOC124900439, NDC1, ENSG00000287582, LINC02784, TTC22, LINC01755, ENSG00000230546, OMA1, AL035411.3, NFIA-AS1, AC099791.3, PATJ, USP1, MIR6068, ENSG00000228056, ENSG00000234784, AL357078.2, ENSG00000288804, SGIP1, MIER1, SLC35D1,
ENSG00000235200, GNG12-AS1, DIRAS3, AL353771.1, ZRANB2, LRRIQ3, FPGT, FPGT-TNNI3K, ACADM, ENSG00000230863, ENSG00000288543, NEXN-AS1, FUBP1, DNAJB4, AC103591.3, MGC27382, IFI44, LINC01781, DNASE2B, AL844170.1, C1orf52, CLCA4-AS1, LOC100421468, LOC100421465, LINC02801,
ENSG00000286758, LOC105378842, ENSG00000284637, GBP5, LRRC8C, LRRC8C-DT, ENSG00000271949, AL391497.1, TGFBR3, ENSG00000223896, RN7SL692P, MTF2, ENSG00000224093, ENSG00000178596, LOC124905716, SLC44A3, ALG14, LINC02607, AL683887.1, DPYD, ENSG00000233557, PLPPR4, LINC01708, SLC35A3, AC118553.1,
ENSG00000283761, SLC71A1, ENSG00000288826, CDC14A, AC099670.3, DPH5, DPH5-DT, COL11A1, ENSG00000226822, SLC25A24, ENSG00000280186, EEIG2, PRPF38B, ENSG00000290126, ENSG00000228076, SARS1, SYPL2, GNAI3, ENSG00000290117, ENSG00000228420, LINC01397, SLC6A17, SLC16A4, LAMTOR5, LAMTOR5-AS1,
INKA2, INKA2-AS1, WNT2B, AL390242.1, RPS15P1, LOC100421402, BCL2L15, TRIM33, ATP1A1, VTCN1, AL359915.1, LINC01780, HAO2, HAO2-IT1, ENSG00000187481, ZNF697, NOTCH2P1, SEC22B, ENSG00000223804, ENSG00000290569, NBPF8, RNVU1-19, AC253572.2, ENSG00000226067, RNVU1-4,
EMBP1, AL592494.2, RNVU1-15, RNVU1-26, LINC01145, RNVU1-31, GPHRA, NBPF25P, CD160, POLR3C, RNF115, NUDT17, POLR3GL, ANKRD34A, RNVU1-6, ENSG00000233396, AC239799.2, LOC124904613, PRKAB2, ENSG00000180867, AC242426.2, ACP6, GPHRB, RNVU1-1, ENSG00000206828,
LINC00869, SF3B4, MTMR11, PLEKHO1, APH1A, MRPS21, ENSG00000203804, ENSG00000289457, LOC107985203, CTSS, CTSK, SETDB1, AL590133.1, TMOD4, PSMD4, AL391069.1, RFX5, RFX5-AS1, PSMB4, POGZ, CGN, SNX27, MRPL9, OAZ3, TDRKH,
TDRKH-AS1, RORC, AL450992.1, TCHHL1, FLG-AS1, LCE1A, LCE7A, SPRR1A, SPRR1B, PRR9, S100A6, INTS3, AL513523.4, GATAD2B, AL358472.4, RPL34P5, NUP210L, CFAP141, ENSG00000278694, TDRD10, SHE, LENEP, DPM3, THBS3, MTX1,
CLK2, RUSC1, RUSC1-AS1, AL353807.2, GON4L, SYT11, SSR2, LOC105371729, LOC124900449, PMF1, PMF1-BGLAP, TMEM79, SMG5, TSACC, CCT3, AL590666.3, PRCC, NTRK1, FCRL3-AS1, AL513323.1, ENSG00000231100, APCS, OR10J6P, CRPP1, CRP,
ENSG00000279430, IGSF9, SLAMF9, IGSF8, ATP1A4, ITLN1, NECTIN4, UFC1, MPZ, AL831711.1, HSPA6, NOS1AP, ENSG00000254706, SH2D1B, ENSG00000227243, UQCRBP2, RNA5SP63, LRRC52-AS1, UCK2, TMCO1, ENSG00000234142, ILDR2, AL359962.3, DPT, ENSG00000234604,
LOC646804, ENSG00000231424, FMO1, FMO4, VAMP4, MIR199A2, ENSG00000230630, C1orf105, SUCO, TEX50, RNA5SP68, ENSG00000231378, MRPS14, KIAA0040, COP1, ENSG00000236021, CRYZL2P-SEC16B, RASAL2, RASAL2-AS1, ENSG00000232750, TDRD5, TOR1AIP1, AL353708.3, CEP350, AL353708.1,
MR1, ENSG00000288574, NPL, DHX9, ENSG00000287808, LAMC2, AL590422.1, EDEM3, RNU7-13P, SWT1, TRMT1L, ZBTB41, ENSG00000290127, ENSG00000287989, PTPRC, RIDAP1, RNU6-570P, LINC00862, AC104461.1, KIF14, ASCL5, TNNT2, LAD1, AC119427.1, PHLDA3,
MIR5191, RNU6-501P, ENSG00000235121, ENSG00000228288, AC098934.4, RABIF, ADIPOR1, ENSG00000224671, ENSG00000288925, BTG2, BTG2-DT, ENSG00000226330, LOC124900453, RBBP5, DSTYK, NUAK2, LEMD1, ELK4, IKBKE, RASSF5, MAPKAPK2, IL20, C1orf116, PFKFB2, C4BPB,
C4BPA, HSD11B1-AS1, ENSG00000203706, HHAT, LINC00467, ENSG00000287033, SLC30A1, FDPSP8, DTL, INTS7, PPP2R5A, SNORA16B, PACC1, ENSG00000228067, BATF3, NSL1, TATDN3, AL606537.1, SMYD2, CENPF, ENSG00000224584, KCTD3, GPATCH2, SPATA17, LINC00210,
ENSG00000223375, TGFB2, ENSG00000232480, LYPLAL1, LYPLAL1-DT, MTARC2, MTARC1, ENSG00000286231, ENSG00000228437, TLR5, LOC101927143, CNIH4, LBR, LEFTY2, ENSG00000213032, H3-3A, ENSG00000272562, ACBD3, LIN9, PARP1, ENSG00000177770, JMJD4, ARF1, OBSCN-AS1, RNF187,
ENSG00000279306, LOC100421842, RN7SKP276, AL160004.1, URB2, TAF5L, SPRTN, EXOC8, TSNAX, TSNAX-DT, TSNAX-DISC1, ENSG00000287856, DISC1, RNU5A-5P, KCNK1, ENSG00000289305, AL122008.1, RPL9P10, AL161640.2, ENSG00000289057, IRF2BP2, AL160408.5, TOMM20, RPL23AP23, ARID4B,
GGPS1, MTND4P10, MTND4LP21, MTND3P8, AL139161.1, ACTN2, RPL35P1, GREM2, RNU5F-8P, RGS7, LOC124904601, AL359764.2, OPN3, CHML, AL133390.1, WDR64, ENSG00000213026, TUBB8P6, ENSG00000272865, ENSG00000224727, AL662889.1, CATSPERE, SMYD3-AS1, CNST, RPL7AP82,
ZNF670-ZNF695, ZNF670, ZNF669, ENSG00000286747, ENSG00000290612, OR14I1, ZNF672, ZNF692, ZNF692-DT, PGBD2, TUBB8, ZMYND11, RNA5SP297, IDI1, PITRM1, AL139280.2, AL356433.1, ENSG00000289882, AKR1C1, U8, AKR1C8, RPL26P28, TUBAL3, RN7SL445P, ASB13,
GDI2, AL596094.1, ANKRD16, ENSG00000232807, PFKFB3-AS1, LINC02649, LINC02642, TAF3, CELF2-AS2, CELF2, ENSG00000289920, SEC61A2, NUDT5, ENSG00000235763, ENSG00000228330, PHYH, ENSG00000226209, ENSG00000235410, MIR4293, SUV39H2, ENSG00000272853, ENSG00000228547, OLAH, PPIAP30, ENSG00000232739,
PLXDC2, LOC124902388, AMD1P1, LUZP4P1, MIR1915HG, MIR1915, LINC01516, APBB1IP, RNU2-24P, RAB18, RN7SKP132, ODAD2, MPP7, ENSG00000290014, MTPAP, RN7SL241P, ENSG00000241621, RN7SL63P, RNU6-1244P, LINC00838, ENSG00000288987, PARD3, ENSG00000213724, ZNF248, ENSG00000236514,
HSD17B7P2, ENSG00000290535, SEPTIN7P9, ENSG00000228882, LINC01264, CSGALNACT2, CSGALNACT2-DT, RNU6ATAC11P, AL137026.3, ENSG00000277757, ZFAND4, MSMB, ENSG00000254929, FRMPD2, AC068898.2, TMEM273, C10orf71, ENSG00000236208, AL138760.1, HMGB1P50, C10orf53, A1CF, PRKG1, AC069079.1, CSTF2T,
DKK1, MBL2, ENSG00000232115, AC026391.1, ANK3, AL592430.2, CDK1, CABCOCO1, ENSG00000289834, ADO, MIR1296, ENSG00000224412, REEP3, ENSG00000273360, ENSG00000277056, ATOH7, PBLD, TET1, CCAR1, STOX1, DDX50, KIFBP, ACTBP14, HKDC1, LOC101928994,
FAM241B, AIFM2, EIF4EBP2, ADAMTS14, TBATA, AC073176.2, UNC5B-AS1, ASCC1, ANAPC16, ENSG00000231471, CFAP70, ANXA7, SYNPO2L-AS1, DUSP13B, ENSG00000236797, AL589863.2, RNA5SP321, ENSG00000213513, AL450306.1, ZMIZ1-AS1, LINC02679, MAT1A, DYDC2, RPS7P9, AC069540.2,
AL603756.1, ENSG00000280134, GRID1-AS2, AL844892.2, WAPL, WAPL-DT, LDB3, AGAP11, MIR4678, RNLS, ENSG00000289952, STAMBPL1, ACTA2-AS1, PANK1, PANK1-AS1, ENSG00000105988, MARCHF5, IDE, HHEX, ENSG00000232805, ENSG00000237417, CEP55, PLCE1-AS2, ENSG00000234724, AL139124.1,
NOC3L, CYP2C8, PAWRP1, SORBS1, ALDH18A1, ZNF518A, AC021037.1, OPALIN, LOC112268065, ENSG00000237169, FRAT2, ENSG00000225850, PGAM1, ANKRD2, PI4K2A, PYROXD2, CNNM1, HIF1AN, SLF2, AL138762.1, KAZALD1, BTRC, FBXW4, AC010789.2, PPRC1,
FBXL15, ENSG00000166272, RNU6-1231P, RPS15AP29, NT5C2, TAF5, MIR1307, SH3PXD2A, STN1, COL17A1, CFAP58-DT, AL353740.1, ENSG00000237642, DUSP5, MIR4680, GUCY2GP, MIR4295, ENSG00000233547, ENSG00000234393, MIR4483, RNU6-1090P, SPMIP5, HSPA12A-AS1, HSPA12A, SHTN1,
AC023283.1, RAB11FIP2, CASC2, PRLHR, SFXN4, ENSG00000234569, MCMBP, LINC02930, AL391425.1, FGFR2, NSMCE4A, AC063960.2, HTRA1, IKZF5, ACADSB, LINC02641, AL357127.1, ENSG00000231138, AC068058.1, OAT, LHPP, EEF1AKMT2, ENSG00000258539, TEX36-AS1, EDRF1,
AL158835.2, BCCIP, UROS, DHX32, LINC00601, ENSG00000287326, DOCK1, INSYN2A, AL158166.1, ENSG00000232259, C10orf143, GLRX3, ENSG00000230098, FP565171.1, BNIP3, AL451069.2, RPL5P28, PAOX, MTG1, RIC8A, SIRT3, PSMD13, HRAS, IRF7, CDHR5,
TMEM80, AP006621.4, PANO1, AP006621.1, POLR2L, TSPAN4, ENSG00000287935, IFITM10, PRADX, SYT8, TNNT3, TSSC4, KCNQ1OT1, COX6CP18, KCNQ1, SLC67A1-AS, OR7E12P, ENPP7P15, ART5, RNU7-50P, STIM1-AS1, AC090587.2, MIR4687, OR51D1, MMP26,
OR52E3P, OR51Q1, TRIM6-TRIM34, CCKBR, LOC644169, CYB5R2, ENSG00000289714, TRIM66, NRIP3, NRIP3-DT, ENSG00000289518, SBF2-AS1, ADM, EIF4G2, LOC101928053, GALNT18, USP47, ENSG00000254670, AC021269.3, PTH, RRAS2, CALCA, ENSG00000213785, PLEKHA7, NCR3LG1,
AC124798.2, MRGPRX4, SAA2, RNA5SP333, SAA2-SAA4, CSRP3, PCNAP4, NAV2-AS3, HTATIP2, FANCF, CCDC34, LGR4-AS1, LIN7C, BDNF-AS, BDNF, KIF18A, METTL15, ENSG00000242353, DNAJC24, ELP4, IMMP1L, ENSG00000281880, QSER1, TCP11L1, LINC02722,
AC113192.3, AL137224.1, ENSG00000255427, PDHX, APIP, ENSG00000215380, ENSG00000255109, API5, ALKBH3, ENSG00000246250, ACCSL, ALX4, CD82, AC010768.2, TP53I11, SYT13, SLC35C1, CRY2, LARGE2, LOC101928894, ATG13, HARBI1, CKAP5, LRP4-AS1, ARFGAP2,
PACSIN3, AC018410.2, NR1H3, MADD, RAPSN, RN7SL652P, FNBP4, ENSG00000254518, SEPTIN7P11, PRG2, ZDHHC5, MED19, TMX2, TMX2-CTNND1, SELENOH, ENSG00000254732, ENSG00000254853, GLYAT, ENSG00000254786, DTX4, OR5A2, OR4D9, PATL1-DT, OR10Y1P, AP000640.1,
MS4A6E, MS4A5, MS4A1, TMEM109, TMEM109-DT, ENSG00000256196, DAGLA, MYRF, MYRF-AS1, FADS2, FADS1, RPS2P37, INCENP, MTA2, ROM1, EML3, BSCL2, HNRNPUL2, HNRNPUL2-BSCL2, TTC9C, TMEM223, MIR6514, ENSG00000285388, PLAAT4, RTN3,
SPINDOC, RCOR2, OTUB1, AP006333.1, FERMT3, CATSPERZ, ESRRA, RPS6KA4, AP005273.1, RASGRP2, MEN1, CDC42BPG, EHD1, RPS16P6, MIR192, MIR194-2, MIR194-2HG, MAJIN, SAC3D1, VPS51, AP000944.1, FRMD8, ENSG00000278217, LTBP3, EHBP1L1,
ENSG00000289339, ENSG00000290026, MAP3K11, SIPA1, OVOL1-AS1, SART1, CST6, KLC2, LOC124902694, BBS1, RBM14, RBM14-RBM4, RBM4, SPTBN2, MIR3163, C11orf86, ENSG00000179038, SSH3, AP001885.2, PITPNM1, OR7E145P, ENPP7P7, NDUFS8, GLTC1, CHKA,
ENSG00000255236, KMT5B, CPT1A, IGHMBP2, MRPL21, ENSG00000255606, AP003555.1, AP000879.2, SHANK2, ACTE1P, OR7E4P, FAM86C1P, ENSG00000291186, FOLR1, ENSG00000255672, ART2BP, ENSG00000274664, LINC01537, ARAP1-AS2, STARD10, ATG16L2, ARHGEF17, ARHGEF17-AS1, RELT, COA4,
DNAJB13, ENSG00000286943, ARRB1, RPS3, SNORD15A, SNORD15B, GDPD5, TSKU-AS1, ALG8, KCTD21-AS1, USP35, KCTD21, AP006295.1, ENSG00000227097, PCF11, TMEM126A, EED, ENSG00000288809, AP003059.1, TMEM135, ENSG00000279836, LOC101929104, RAB38, ENSG00000233737, MED17,
PANX1, ENSG00000250519, IZUMO1R, C11orf97, ENSG00000288789, AMOTL1, ENSG00000245552, CCDC82, JRKL, PGR, CEP126, ENSG00000270868, ENSG00000271600, TMEM123, MMP7, MMP3, MMP13, RPL21P96, PDGFD, LINC02552, CARD16, ENSG00000289383, MSANTD4, AASDHPPT, ENSG00000254433,
ASS1P13, SMARCE1P1, CWF19L2, AP002433.1, ENSG00000287245, ZC3H12C, POU2AF1, AP001781.1, ENSG00000254450, ALG9, C11orf52, DIXDC1, DLAT, PIH1D2, NKAPD1, TIMM8B, SDHD, ENSG00000255292, IL18, BCO2, LINC02762, AP002840.2, AP003170.3, HTR3A, NXPE1,
AP000462.1, BUD13, BUD13-DT, APOA5, SIDT2, FXYD6, IL10RA, TMPRSS4, JAML, MPZL2, ENSG00000280032, ATP5MG, ENSG00000285827, TTC36, IFT46, ENSG00000255239, DDX6, AP004609.3, HYOU1-AS1, HYOU1, NLRX1, DRC12, ENSG00000245385, ENSG00000263873, ENSG00000289553,
TLCD5, ARHGEF12, RNU6-592P, HSPA8, AP000926.2, LOC124900305, PHB1P17, OR8D1, AP001804.1, OR8B8, ENSG00000229386, FYRD1, SPA17, SIAE, MSANTD2, MSANTD2-AS1, ENSG00000254941, SLC37A2, TMEM218, ENSG00000289631, HYLS1, VSIG10L2, CDON, TIRAP, LOC105369558,
LINC02725, LOC101929538, ZNF123P, APLP2, ENSG00000274197, ZBTB44-DT, ZBTB44, NTM-AS3, IGSF9B, LINC02684, RAD52, ERC1, AC004803.1, ADIPOR2, LINC00940, ENSG00000256721, ENSG00000256902, AC005865.2, ENSG00000291189, ENSG00000250770, FERRY3, RAD51AP1, ENSG00000272921, AKAP3, NDUFA9,
ENSG00000255639, ENSG00000255983, RN7SL391P, AC005840.2, NCAPD2, MRPL51, ENSG00000269968, LPAR5, PIANP, AC125494.3, AC125494.2, RN7SL380P, P3H3, CDCA3, TPI1, ATN1, U47924.1, RPL37P20, C1R, ENSG00000284327, ENSG00000284591, APOBEC1, FOXJ2, ZNF705A, CLEC6A,
MFAP5, RIMKLB, LINC00612, A2M-AS1, CLEC2B, OLR1, KLRD1, STYK1, ETV6, MANSC1, RPL23AP66, GPR19, DDX47, ENSG00000200475, RN7SKP134, ENSG00000214772, H4C16, WBP11, C12orf60, RERG, PDE3A, SLCO1B3, SLCO1A2, ABCC9, ST8SIA1
